Organism: Homo sapiens
Source: Rat Genome Database disease ontology annotations (part 3 of 3)
Evidence codes: IAGP association of genotype and phenotype

Genes annotated directly: IAGP from ClinVar, continued:
METAP1, METAP1D, METAP2, METRN, METTL13, METTL14, METTL15, METTL17, METTL22, METTL25, METTL2B, METTL4, METTL5, METTL6, METTL8, MEX3A, MEX3B, MFAP1, MFAP2, MFHAS1, MFN1, MFNG, MFSD1, MFSD11, MFSD12,
MFSD2A, MGA, MGAM, MGAT4A, MGAT4B, MGAT5, MGAT5B, MGP, MGRN1, MGST3, MIA2, MIB1, MIB2, MICAL1, MICAL2, MICALL2, MICB, MICU2, MICU3, MID1IP1, MIDEAS, MIER2, MIF4GD, MIIP, MINDY1,
MINDY3, MINK1, MINPP1, MIOS, MIPEP, MIPOL1, MIS18BP1, MISO1, MKKS, MKLN1, MKNK2, MKRN1, MKS1, MLC1, MLEC, MLF1, MLKL, MLLT1, MLLT10, MLLT3, MLPH, MLX, MMAA, MMD, MMP1,
MMP11, MMP16, MMP2, MMP28, MMP8, MMRN2, MMUT, MNAT1, MND1, MNMIP1, MOB2, MOB3A, MOB3B, MOG, MOGS, MOK, MORC2, MORC3, MORC4, MORN1, MORN2, MORN3, MORN4, MOSMO, MOSPD3,
MOV10, MOV10L1, MPC1, MPDU1, MPDZ, MPHOSPH10, MPHOSPH8, MPHOSPH9, MPND, MPP1, MPP2, MPP3, MPP4, MPPED2, MPZL1, MR1, MRAS, MRC2, MRE11, MREG, MRNIP, MROH1, MROH6, MROH9, MRPL1,
MRPL13, MRPL15, MRPL19, MRPL27, MRPL28, MRPL3, MRPL30, MRPL35, MRPL39, MRPL4, MRPL42, MRPL44, MRPL47, MRPL48, MRPL49, MRPL51, MRPL52, MRPL9, MRPS11, MRPS12, MRPS18B, MRPS27, MRPS30, MRPS5, MRS2,
MRTFA, MRTO4, MS4A14, MS4A15, MS4A2, MSH4, MSI1, MSL3, MSL3B, MSLN, MSMB, MSR1, MSRB1, MST1, MTA1, MTA2, MTA3, MTBP, MTCL1, MTCL2, MTERF3, MTF1, MTFR2, MTG2, MTHFD1,
MTHFD1L, MTHFD2, MTIF2, MTIF3, MTM1, MTMR1, MTMR11, MTMR14, MTMR2, MTMR3, MTMR4, MTOR, MTREX, MTRR, MTSS1, MTSS2, MTTP, MTUS1, MTX1, MTX2, MUC1, MUC16, MUC2, MUC4, MUC5B,
MUL1, MVB12B, MVK, MX1, MXRA8, MYADM, MYB, MYBBP1A, MYBL2, MYBPC2, MYBPH, MYC, MYCBP2, MYCBPAP, MYCL, MYCNOS, MYCT1, MYG1, MYH10, MYH13, MYH15, MYH3, MYH7B, MYL12A, MYL7,
MYLK4, MYO10, MYO15A, MYO15B, MYO18A, MYO18B, MYO1B, MYO1C, MYO1E, MYO1H, MYO3A, MYO3B, MYO5A, MYO5B, MYO5C, MYO6, MYO7B, MYO9A, MYO9B, MYOCD, MYOF, MYOM2, MYOM3, MYRF, MYSM1,
MYT1L, MZT2B, N4BP1, NAA10, NAA15, NAA16, NAA25, NAA30, NAA40, NAALAD2, NAALADL2, NABP2, NACA, NACC1, NAE1, NAF1, NAGK, NAGPA, NAIF1, NAIP, NALCN, NAMPT, NAP1L1, NAP1L4, NAPB,
NAPG, NAPSA, NARF, NARS1, NARS2, NASP, NAT10, NAT2, NAV3, NAXD, NBAS, NBEA, NBEAL2, NBPF1, NBPF10, NBPF12, NBPF3, NCAM2, NCAN, NCAPD2, NCAPD3, NCAPH, NCAPH2, NCBP1, NCCRP1,
NCF1, NCF2, NCKAP1, NCKAP1L, NCKAP5, NCKIPSD, NCLN, NCOA1, NCOA2, NCOA3, NCOA4, NCOA6, NCOR2, NDC1, NDC80, NDOR1, NDRG2, NDRG3, NDST1, NDUFA1, NDUFA13, NDUFA6-DT, NDUFAB1, NDUFAF6, NDUFB1,
NDUFB2, NDUFB2-AS1, NDUFB4, NDUFS6, NDUFV2, NEBL, NECAB2, NECAP1, NECAP2, NECTIN2, NECTIN4, NEDD1, NEDD4, NEDD4L, NEK10, NEK11, NEK2, NEK3, NEK9, NELFA, NELFCD, NELL2, NEMF, NEMP1, NET1,
NETO1, NETO2, NEURL4, NEXN, NF2, NFASC, NFAT5, NFE2L3, NFIA, NFIX, NFKB1, NFKB2, NFKBIE, NFKBIZ, NFRKB, NFS1, NFX1, NGEF, NHERF4, NHS, NIBAN2, NIBAN3, NICN1, NID2, NIN,
NINJ1, NINL, NIPA1, NIPA2, NIPAL3, NIPBL, NIPSNAP1, NIPSNAP3A, NISCH, NIT2, NKAPD1, NKD2, NKRF, NKX2-5, NKX3-2, NLE1, NLGN1, NLGN2, NLGN3, NLK, NLN, NLRC3, NLRC5, NLRP12, NLRP2,
NMD3, NME6, NME7, NME9, NMI, NMNAT1, NMT2, NMUR1, NNT, NOAZFP, NOC2L, NOC3L, NOC4L, NOL10, NOL11, NOL12, NOL4, NOL4L, NOL6, NOL7, NOL8, NOM1, NOMO1, NONO, NOP14,
NOP53, NOP56, NOP58, NOP9, NOS1, NOS2, NOS3, NOSTRIN, NOVA2, NOX1, NOX4, NOXA1, NPAS2, NPAT, NPC2, NPEPPS, NPFFR2, NPIPB5, NPM1, NPNT, NPR1, NPR2, NPTXR, NQO2, NR1D1,
NR1D2, NR1I3, NR2C1, NR2C2, NR2C2AP, NR2E1, NR2F6, NR3C1, NR4A2, NR5A2, NR6A1, NRAS, NRBP2, NRCAM, NRDC, NRDE2, NRG3, NRK, NRP2, NRSN1, NRXN2, NRXN3, NSD1, NSD2, NSD3,
NSMAF, NSMCE1, NSMF, NSUN4, NSUN6, NT5C, NT5C2, NT5C3A, NT5DC2, NT5DC3, NT5M, NTM, NTMT1, NTN1, NTPCR, NTRK1, NTRK2, NUAK2, NUB1, NUCB2, NUCLEOLIN, NUDCD1, NUDT12, NUDT16, NUDT16L1,
NUDT17, NUDT19, NUDT5, NUDT8, NUDT9, NUF2, NUFIP1, NUFIP2, NUGGC, NUMA1, NUP107, NUP133, NUP153, NUP155, NUP160, NUP188, NUP210, NUP210L, NUP214, NUP42, NUP54, NUP58, NUP93, NUP98, NUPR1,
NUS1, NUSAP1, NUTF2, NVL, NXF1, NXNL2, NXPH4, NYAP1, OARD1, OAS2, OAS3, OBP2A, OBSCN, OBSL1, OCIAD1, ODAPH, ODC1, ODF2, ODF2L, OFD1, OGA, OGFOD3, OGFRL1, OLA1, OLFM1,
OLFML2B, OLIG2, OPA1, OPALIN, OPHN1, OPRL1, ORAI3, ORC2, ORC3, ORC4, ORC5, OS9, OSBP, OSBPL10, OSBPL11, OSBPL1A, OSBPL2, OSBPL3, OSBPL5, OSBPL7, OSBPL8, OSBPL9, OSCP1, OSGIN2, OSTF1,
OTOA, OTUD3, OTUD4, OTUD7A, OTULIN, OVCH2, OXCT1, OXGR1, OXR1, OXSR1, P2RX2, P2RX4, P2RX7, P3H2, P3H3, P4HA1, P4HA3, PABIR2, PABPC1, PABPC1L, PABPC4, PACC1, PACS2, PACSIN2, PACSIN3,
PAFAH1B2, PAFAH2, PAGE2B, PAGE3, PAICS, PAK1, PAK1IP1, PAK2, PAK5, PAK6-AS1, PALM, PALM2AKAP2, PALS2, PAM, PAMR1, PANK1, PANK3, PANK4, PAPLN, PAPOLA, PAPSS1, PAPSS2, PAQR4, PAQR5, PAQR7,
PARD3, PARD6A, PARK7, PARL, PARN, PARP1, PARP10, PARP12, PARP14, PARP15, PARP2, PARP3, PARP4, PARP8, PARP9, PARPBP, PARVB, PASD1, PATJ, PATZ1, PAX1, PAX2, PAX3, PAX7, PAX9,
PAXBP1, PAXIP1, PBRM1, PBX2, PBXIP1, PCBD1, PCBP2, PCBP4, PCDH15, PCDH17, PCDH9, PCED1A, PCED1B, PCF11, PCGF3, PCGF5, PCGF6, PCID2, PCIF1, PCLAF, PCLO, PCM1, PCMTD2, PCNT, PCNX1,
PCNX2, PCNX3, PCOLCE, PCSK2, PCSK5, PCSK6, PCSK7, PCYOX1, PCYOX1L, PDAP1, PDCD1, PDCD10, PDCD11, PDCD2, PDCD4, PDCD5, PDCD6IP, PDCL3, PDE10A, PDE11A, PDE1A, PDE1B, PDE2A, PDE3A, PDE3B,
PDE4A, PDE4D, PDE4DIP, PDE5A, PDE6B, PDE8A, PDE8B, PDGFRB, PDIA2, PDIA3, PDIA4, PDIA6, PDK1, PDK2, PDK3, PDLIM2, PDLIM5, PDLIM7, PDPN, PDPR, PDRG1, PDS5A, PDS5B, PDSS1, PDXDC1,
PDXK, PDZD11, PDZD2, PDZD8, PDZRN3, PDZRN4, PEAK1, PEAK3, PEAR1, PEBP1, PELI1, PELI2, PELP1, PEMT, PER2, PES1, PEX1, PEX13, PEX16, PEX5L, PEX6, PFAS, PFDN5, PFKFB2, PFKL,
PFKM, PFKP, PGA5, PGAP2, PGAP3, PGAP6, PGBD2, PGGHG, PGGT1B, PGK1, PGLS, PGLYRP2, PGLYRP4, PGM2L1, PGM5, PGRMC2, PHACTR3, PHACTR4, PHAF1, PHC2, PHC3, PHF10, PHF12, PHF14, PHF2,
PHF20, PHF20L1, PHF21A, PHF3, PHF8, PHIP, PHKB, PHKG1, PHLDB1, PHRF1, PHTF1, PHTF2, PI16, PI3, PI4K2B, PI4KA, PI4KB, PIANP, PIAS2, PIBF1, PICALM, PICK1, PICSAR, PID1, PIDD1,
PIERCE1, PIEZO2, PIF1, PIGB, PIGK, PIGO, PIGQ, PIH1D1, PIH1D2, PIK3C2A, PIK3C2B, PIK3C2G, PIK3C3, PIK3CB, PIK3IP1, PIK3R1, PIK3R2, PIK3R4, PIK3R5, PIK3R6, PIKFYVE, PIMREG, PIP4P2, PIP5K1C, PIP5KL1,
PIR, PISD, PITPNA, PITPNB, PITPNM1, PITRM1, PITX2, PJA2, PKD1, PKD1L1, PKD1L2, PKD2, PKLR, PKM, PKMYT1, PKN1, PKN2, PKNOX1, PKP4, PLA1A, PLA2G12A, PLA2G3, PLA2G4C, PLA2G4F, PLA2G7,
PLAA, PLAAT1, PLAAT3, PLAT, PLB1, PLCB1, PLCB2, PLCB3, PLCB4, PLCD1, PLCD4, PLCE1, PLCG1, PLCH1, PLCH2, PLCXD1, PLCXD2, PLD1, PLD2, PLD3, PLD4, PLD5, PLEKHA1, PLEKHA4, PLEKHA5,
PLEKHA6, PLEKHA7, PLEKHA8, PLEKHB1, PLEKHB2, PLEKHG2, PLEKHG3, PLEKHG4, PLEKHG4B, PLEKHG6, PLEKHH2, PLEKHH3, PLEKHM1, PLEKHM2, PLEKHN1, PLEKHO1, PLEKHO2, PLEKHS1, PLGRKT, PLIN3, PLIN5, PLK2, PLK4, PLOD1, PLOD2,
PLOD3, PLPP1, PLPP2, PLPP4, PLPPR4, PLRG1, PLS1, PLSCR1, PLXDC2, PLXNA1, PLXNA2, PLXNB1, PLXNB3, PMEPA1, PMFBP1, PML, PMM1, PMM2, PMPCA, PMPCB, PNISR, PNKD, PNKP, PNLDC1, PNN,
PNO1, PNPO, POC5, PODXL, POF1B, POFUT3, POGLUT1, POGLUT2, POLA1, POLA2, POLB, POLD2, POLDIP2, POLDIP3, POLE2, POLE4, POLH, POLI, POLN, POLQ, POLR1A, POLR1B, POLR1E, POLR1G, POLR2A,
POLR2B, POLR2C, POLR2E, POLR2G, POLR2H, POLR2I, POLR2J, POLR3B, POLR3C, POLR3F, POLRMT, POM121C, PON1, POP4, POSTN, POTEE, POTEF, POTEH, POTEI, POU2F2, POU2F3, POU5F1, PPA1, PPA2, PPARD,
PPARGC1B, PPAT, PPCDC, PPDPF, PPFIA3, PPFIA4, PPFIBP1, PPFIBP2, PPHLN1, PPID, PPIG, PPIL2, PPIL4, PPIP5K2, PPL, PPM1F, PPM1J, PPM1L, PPM1M, PPME1, PPP1CB, PPP1R12B, PPP1R12C, PPP1R13B, PPP1R14B,
PPP1R15B, PPP1R1B, PPP1R1C, PPP1R21, PPP1R36, PPP1R37, PPP1R42, PPP1R7, PPP2CA, PPP2R2B, PPP2R2C, PPP2R3B, PPP2R5B, PPP3CA, PPP3CB, PPP4C, PPP4R1, PPP4R2, PPP4R3A, PPP4R3B, PPP4R4, PPP6R1, PPP6R3, PPTC7, PQBP1,
PRAM1, PRB3, PRB4, PRC1, PRDM10, PRDM11, PRDM12, PRDM15, PRDM16-DT, PRDM7, PRDM9, PRDX4, PRDX5, PREB, PRELID3A, PRELP, PREP, PREPL, PRG4, PRICKLE3, PRIM1, PRIM2, PRKAB1, PRKACA, PRKAG2,
PRKAR2B, PRKCA, PRKCB, PRKCD, PRKCE, PRKCH, PRKCI, PRKCQ, PRKCSH, PRKD2, PRKDC, PRKG2, PRKRA, PRKX, PRLR, PRMT2, PRMT3, PRMT5, PRND, PROKR2, PROM1, PROM2, PROS1, PROSER1, PROSER3,
PROZ, PRP4K, PRPF19, PRPF3, PRPF38A, PRPF38B, PRPF39, PRPF4, PRPF40A, PRPF40B, PRPF6, PRPF8, PRPS2, PRPSAP2, PRR11, PRR13, PRR35, PRR36, PRRC2A, PRRC2B, PRRC2C, PRRG2, PRRG3, PRRX1, PRRX2,
PRSS12, PRSS16, PRSS21, PRSS22, PRSS27, PRSS33, PRSS36, PRSS53, PRTFDC1, PRTG, PRTN3, PRUNE1, PRXL2A, PRXL2B, PSAP, PSD, PSD3, PSEN1, PSG1, PSIP1, PSMA1, PSMA3, PSMA5, PSMA7, PSMB2,
PSMB4, PSMB8, PSMC3, PSMC3IP, PSMC4, PSMC5, PSMD1, PSMD10, PSMD11, PSMD12, PSMD14, PSMD2, PSMD3, PSMD4, PSMD5, PSMD7, PSMD8, PSME1, PSME2, PSME4, PSMG1, PSMG2, PSPC1, PSPH, PSTPIP2,
PTBP1, PTBP2, PTCD2, PTCD3, PTCHD1, PTCHD3, PTDSS1, PTER, PTGDS, PTGER4, PTGES2, PTGES3, PTGFRN, PTGR1, PTGR2, PTGR3, PTGS2, PTHLH, PTK2, PTK2B, PTK6, PTK7, PTMS, PTP4A2, PTP4A3,
PTPA, PTPDC1, PTPN1, PTPN11, PTPN12, PTPN13, PTPN14, PTPN18, PTPN23, PTPN3, PTPN6, PTPN7, PTPRB, PTPRC, PTPRD, PTPRF, PTPRJ, PTPRK, PTPRM, PTPRN, PTPRO, PTPRS, PTPRT, PTPRZ1, PTTG1IP,
PUF60, PUM2, PUS1, PUS10, PUS7, PUSL1, PVR, PWP1, PWP2, PWWP2B, PWWP3A, PWWP3B, PXDN, PXDNL, PXK, PXMP4, PXN, PXT1, PXYLP1, PYCR3, PYGB, PYGL, PYHIN1, PYY, QDPR,
QPCT, QPCTL, QRICH2, QSOX1, QSOX2, QTRT1, R3HCC1, R3HDM1, R3HDM2, R3HDML, RAB10, RAB11A, RAB11FIP3, RAB11FIP4, RAB11FIP5, RAB13, RAB14, RAB17, RAB19, RAB1B, RAB21, RAB22A, RAB23, RAB27B, RAB2A,
RAB2B, RAB30, RAB37, RAB3A, RAB3GAP2, RAB3IP, RAB40B, RAB41, RAB5C, RAB6B, RABAC1, RABEP1, RABEPK, RABGAP1, RABGAP1L, RABGEF1, RABGGTA, RABGGTB, RABL3, RABL6, RAC2, RACGAP1, RACK1, RAD17, RAD21,
RAD23A, RAD23B, RAD51B, RAD51C, RAD52, RAD9A, RADIL, RADX, RAF1, RAI14, RAI2, RALBP1, RALGAPA1, RALGAPB, RALGPS1, RALGPS2, RALYL, RANBP1, RANBP10, RANBP17, RANBP3, RANBP9, RANGAP1, RAP1A, RAP1B,
RAP1GAP, RAP1GAP2, RAP2A, RAP2C, RAPGEF1, RAPGEF3, RAPGEF4, RAPGEF5, RAPGEF6, RAPGEFL1, RAPH1, RAPSN, RARA, RARB, RARG, RARRES2, RARS1, RASA2, RASA3, RASAL1, RASAL2, RASD1, RASEF, RASGEF1B, RASGRF2,
RASGRP2, RASGRP3, RASSF3, RASSF4, RASSF6, RAVER1, RBBP5, RBBP7, RBBP8, RBBP8NL, RBBP9, RBFA, RBFOX2, RBKS, RBL1, RBM15, RBM17, RBM18, RBM19, RBM25, RBM26, RBM28, RBM3, RBM33, RBM34,
RBM39, RBM42, RBM47, RBM5, RBMS3, RBMX, RBMX2, RBPJ, RBPJL, RBPMS, RBSN, RC3H1, RC3H2, RCBTB1, RCBTB2, RCE1, RCL1, RCN2, RCN3, RCOR1, RCOR3, RCSD1, RCVRN, RDH13, REC8,
RECQL4, RECQL5, REEP1, REEP3, REEP6, RELA, RELCH, RELT, RENBP, REPS1, RER1, RERE, RERGL, RESF1, REST, RETREG2, RETSAT, REV1, REV3L, REXO1, REXO2, REXO5, RFC1, RFC2, RFC3,
RFC4, RFNG, RFPL2, RFT1, RFX1, RFX3, RFX5, RGL1, RGL3, RGN, RGS11, RGS12, RGS14, RGS16, RGS2, RGS22, RGS3, RGS7BP, RGS9, RGSL1, RHBDD1, RHBDD3, RHBDF1, RHBDL2, RHBDL3,
RHCG, RHEB, RHEBL1, RHNO1, RHOA, RHOBTB1, RHOBTB3, RHOC, RHOT1, RHPN1, RHPN2, RIBC1, RIBC2, RIC1, RIC8A, RIC8B, RICTOR, RIF1, RIGI, RILPL2, RIMKLB, RIMOC1, RIMS1, RIMS2, RIN1,
RIN2, RIN3, RIOK2, RIPK1, RIPK2, RIPK3, RIPOR3, RLN1, RMND1, RNASEH2A, RNASEH2B, RNF10, RNF111, RNF121, RNF123, RNF13, RNF130, RNF135, RNF138, RNF144B, RNF157, RNF166, RNF167, RNF168, RNF175,
RNF180, RNF185, RNF187, RNF19A, RNF19B, RNF2, RNF20, RNF213, RNF215, RNF220, RNF31, RNF38, RNF39, RNF40, RNF44, RNF5, RNF7, RNF8, RNFT1, RNFT2, RNGTT, RNLS, RNPEP, RNPEPL1, RNPS1,
ROBO1, ROBO4, ROCK1, ROCK2, RORC, RPA1, RPA3, RPAIN, RPAP1, RPAP3, RPE, RPF2, RPGR, RPGRIP1, RPGRIP1L, RPH3A, RPIA, RPL10A, RPL11, RPL14, RPL18, RPL18A, RPL23, RPL23A, RPL24,
RPL27, RPL27A, RPL28, RPL3, RPL30, RPL32, RPL37A, RPL39, RPL39L, RPL3L, RPL41, RPL5, RPL7, RPL7L1, RPL8, RPLP0, RPN2, RPP40, RPRD1A, RPS11, RPS12, RPS18, RPS24, RPS25, RPS27,
RPS27A, RPS27L, RPS3, RPS3A, RPS6, RPS6KA2, RPS6KA3, RPS6KA5, RPS6KA6, RPS6KB2, RPS6KC1, RPS8, RPS9, RPSA2, RPTOR, RRAGC, RRAGD, RRBP1, RRH, RRM1, RRM2, RRM2B, RRP1, RRP12, RSAD2,
RSBN1L, RSL1D1, RSL24D1, RSPH1, RSPH3, RSPH4A, RSPH9, RSPO3, RSPO4, RSRC2, RSU1, RTCB, RTKN2, RTL9, RTN4, RUBCN, RUBCNL, RUFY2, RUFY3, RUFY4, RUNDC3A, RUNDC3B, RUNX1, RUNX1T1, RUSC1,
RUSF1, RUVBL2, RWDD1, RXRB, RYR1, S100A11, S100A7, SAAL1, SACK1A, SACM1L, SAE1, SAFB, SAFB2, SAG, SALL3, SAMD14, SAMD15, SAMD3, SAMD4A, SAMM50, SAMTOR, SANBR, SAP130, SAP25, SAP30BP,
SAP30L, SAR1B, SARDH, SARNP, SARS1, SART1, SART3, SASH1, SAXO5, SAXO6, SBF1, SBF2, SBNO1, SBNO2, SBSPON, SCAF1, SCAF11, SCAF4, SCAF8, SCAMP1, SCAMP3, SCAMP4, SCAMP5, SCAP, SCAPER,
SCARF1, SCCPDH, SCD, SCEL, SCFD1, SCFD2, SCGB2A2, SCGN, SCIN, SCLT1, SCMH1, SCML1, SCML2, SCML4, SCN3B, SCN4A, SCNN1A, SCNN1D, SCO1, SCP2, SCPEP1, SCRIB, SCRN2, SCRN3, SCUBE1,
SCUBE3, SCYL1, SCYL2, SCYL3, SDAD1, SDC1, SDC3, SDF2, SDF4, SDHC, SDHD, SDK1, SDR16C5, SDR39U1, SDSL, SEC14L2, SEC14L4, SEC16A, SEC22A, SEC23IP, SEC24A, SEC24B, SEC24C, SEC24D, SEC31A,
SEC61A2, SEC62, SEC63, SECISBP2L, SECTM1, SEH1L, SEL1L, SEL1L3, SELENOF, SELENON, SELPLG, SEMA3A, SEMA3B, SEMA3D, SEMA3F, SEMA4C, SEMA4D, SEMA5B, SEMA6C, SEMA7A, SENP6, SENP7, SEPHS1, SEPSECS, SEPTIN14,
SEPTIN7, SEPTIN9, SERAC1, SERHL2, SERINC1, SERINC2, SERINC3, SERINC5, SERPINA10, SERPINA11, SERPINA3, SERPINA5, SERPINA9, SERPINB2, SERPINB6, SERPINB7, SERPINB8, SERPINC1, SESTD1, SET, SETD1A, SETD2, SETD3, SETD5, SETD6,
SETD9, SETDB1, SETX, SEZ6L, SEZ6L2, SF3A1, SF3A3, SF3B1, SF3B2, SF3B3, SFI1, SFMBT2, SFPQ, SFSWAP, SFT2D1, SFTA3, SFXN1, SFXN2, SFXN3, SFXN4, SFXN5, SGK2, SGO1, SGSH, SGSM1,
SGSM3, SGTA, SGTB, SH2B3, SH2D2A, SH2D3C, SH2D4A, SH3BGRL, SH3BGRL2, SH3BP2, SH3D19, SH3GL1, SH3KBP1, SH3PXD2A, SH3RF2, SH3TC1, SH3YL1, SHANK1, SHANK3, SHC1, SHC2, SHFL, SHISA6, SHISA7, SHLD2,
SHMT2, SHOX, SHPRH, SHQ1, SHROOM1, SI, SIDT2, SIGLEC1, SIGLEC10, SIGLEC11, SIGLEC14, SIGLEC9, SIK1, SIK3, SIKE1, SIL1, SIM1, SIM2, SIN3A, SIN3B, SIPA1, SIPA1L1, SIPA1L2, SIPA1L3, SIRT3,
SIRT5, SIRT6, SIT1, SIX1, SIX4, SKA1, SKA2, SKA3, SKAP1, SKIC3, SKIDA1, SKP2, SLAIN2, SLAMF1, SLBP, SLC10A3, SLC10A6, SLC11A2, SLC12A1, SLC12A2, SLC12A4, SLC12A8, SLC12A9, SLC15A1, SLC15A2,
SLC15A5, SLC16A4, SLC17A8, SLC17A9, SLC18A1, SLC18A2, SLC18B1, SLC20A1, SLC20A2, SLC22A1, SLC22A15, SLC22A24, SLC22A3, SLC23A3, SLC24A2, SLC24A3, SLC24A4, SLC25A1, SLC25A10, SLC25A13, SLC25A15, SLC25A16, SLC25A22, SLC25A23, SLC25A26,
SLC25A36, SLC25A38, SLC25A39, SLC25A42, SLC25A48, SLC25A51, SLC26A11, SLC26A3, SLC26A4, SLC26A5, SLC26A6, SLC26A7, SLC26A8, SLC27A2, SLC27A4, SLC27A6, SLC29A1, SLC29A2, SLC29A3, SLC2A11, SLC2A12, SLC2A14, SLC2A8, SLC30A10, SLC30A5,
SLC30A6, SLC30A7, SLC33A2, SLC34A1, SLC34A2, SLC35A1, SLC35A5, SLC35B1, SLC35B2, SLC35B3, SLC35D4, SLC35F5, SLC36A1, SLC37A1, SLC37A2, SLC37A3, SLC38A11, SLC38A12, SLC38A5, SLC38A6, SLC38A7, SLC38A9, SLC39A10, SLC39A11, SLC39A13,
SLC39A14, SLC39A4, SLC39A6, SLC39A9, SLC3A1, SLC41A1, SLC41A2, SLC41A3, SLC43A1, SLC43A2, SLC44A1, SLC44A2, SLC44A3, SLC44A5, SLC45A4, SLC46A3, SLC47A1, SLC48A1, SLC49A3, SLC49A4, SLC4A11, SLC4A1AP, SLC4A3, SLC4A4, SLC4A7,
SLC4A8, SLC50A1, SLC51A, SLC52A1, SLC5A1, SLC5A11, SLC5A6, SLC5A8, SLC5A9, SLC66A1, SLC66A2, SLC67A1, SLC67A1-AS, SLC68A1, SLC6A11, SLC6A13, SLC6A16, SLC6A17, SLC71A1, SLC75A1, SLC7A1, SLC7A2, SLC7A4, SLC7A5, SLC7A6OS,
SLC7A7, SLC7A9, SLC8A1, SLC9A6, SLC9A7, SLC9A8, SLC9A9, SLC9B2, SLC9C1, SLC9D1, SLCO2B1, SLF1, SLF2, SLFN5, SLIRP, SLIT2, SLK, SLMAP, SLPI, SLTM, SLU7, SLX4, SMAD5, SMAD9, SMARCA2,
SMARCA4, SMARCA5, SMARCAD1, SMARCC1, SMARCC2, SMARCD1, SMC1A, SMC1B, SMC2, SMC3, SMC5-DT, SMC6, SMCHD1, SMG1, SMG5, SMG6, SMG7, SMG9, SMIM12, SMIM26, SMIM29, SMIM7, SMIM8, SMNDC1, SMO,
SMOC1, SMOX, SMS, SMTN, SMTNL2, SMU1, SMUG1, SMURF2, SMYD3, SMYD4, SMYD5, SNAP23, SNAP25, SNAP47, SNAPC2, SNAPC5, SNF8, SNHG17, SNHG28, SNHG32, SNRNP200, SNRNP40, SNRPA1, SNRPB, SNRPC,
SNRPE, SNRPG, SNTB1, SNTG1, SNTN, SNU13, SNUPN, SNX11, SNX13, SNX17, SNX19, SNX2, SNX21, SNX24, SNX25, SNX27, SNX29, SNX30, SNX31, SNX32, SNX5, SNX6, SNX9, SOAT1, SOAT2,
SORBS1, SORBS2, SORBS3, SORCS2, SORCS3, SORD, SORL1, SORT1, SOX13, SOX5, SOX6, SOX9, SP1, SP100, SP140, SP3, SPAG1, SPAG11A, SPAG16, SPAG5, SPAG9, SPARCL1, SPATA17, SPATA20, SPATA21,
SPATA25, SPATA4, SPATA6, SPATA6L, SPATS2L, SPDEF, SPDL1, SPDYC, SPDYE5, SPECC1, SPEF1, SPEF2, SPEG, SPG21, SPHK2, SPIN1, SPINDOC, SPINK5, SPINT1, SPIRE1, SPIRE2, SPMAP2, SPMIP10, SPMIP6, SPNS1,
SPNS2, SPNS3, SPOCD1, SPOCK1, SPOCK2, SPON1, SPON2, SPOPL, SPPL3, SPRED2, SPRYD3, SPRYD7, SPSB2, SPTB, SPTBN1, SPTBN4, SPTBN5, SQOR, SRA1, SRBD1, SRCAP, SRCIN1, SREBF1, SREBF2, SRFBP1,
SRGAP1, SRGAP3, SRMS, SRP19, SRP68, SRPK1, SRPRA, SRR, SRRT, SRSF11, SRSF3, SRSF5, SRSF6, SRSF7, SRXN1, SSB, SSBP2, SSBP3, SSBP4, SSC5D, SSH1, SSH2, SSH3, SSMEM1, SSR1,
SSRP1, SSX2IP, SSX7, ST14, ST20, ST3GAL3, ST3GAL6, ST6GALNAC1, ST7, ST7L, ST8SIA1, ST8SIA4, STAB1, STAC, STAG1, STAG2, STAG3, STAG3L5P-PVRIG2P-PILRB, STAM, STAM2, STAMBP, STAP2, STARD10, STARD3, STARD8,
STAT4, STAT5A, STAT5B, STAU2, STC1, STC2, STIL, STIM2, STIP1, STK10, STK11IP, STK24, STK3, STK31, STK32B, STK32C, STK36, STK38, STK38L, STK4, STK40, STKLD1, STMN3, STMND1, STMP1,
STN1, STOML1, STOML3, STON2, STPG1, STRA6, STRAP, STRBP, STRIP1, STRN, STRN3, STRN4, STS, STT3B, STUB1, STX17, STX18, STX6, STXBP2, STXBP3, STXBP5, STXBP5L, STYK1, STYX, STYXL1,
SUB1, SUCLG2, SUCO, SUFU, SUGP1, SUGP2, SUGT1, SULF1, SULF2, SULT1A1, SULT1C2, SULT2A1, SUMF1, SUMF2, SUMO2, SUPT16H, SUPT20H, SUPT3H, SUPT5H, SUPT6H, SUPV3L1, SURF6, SUSD2, SUSD4, SUSD6,
SUV39H1, SUZ12, SV2A, SVEP1, SWI5, SWSAP1, SYCE3, SYCP1, SYCP2, SYCP2L, SYDE2, SYMPK, SYN1, SYN3, SYNDIG1, SYNE2, SYNE3, SYNGR1, SYNGR4, SYNJ1, SYNRG, SYPL1, SYT17, SYTL2, SYTL3,
SYTL4, SYTL5, SYVN1, TAB1, TAB3, TACC2, TACC3, TAF1, TAF11, TAF15, TAF1A, TAF1C, TAF2, TAF4B, TAF5L, TAF6, TAF8, TAF9B, TAFA2, TAFA4, TAGLN2, TANGO2, TANGO6, TAOK1, TAOK3,
TAP2, TAPT1, TAPT1-AS1, TARBP1, TARDBP, TARS1, TARS3, TAS1R3, TASOR2, TASP1, TATDN3, TBC1D1, TBC1D10A, TBC1D10C, TBC1D13, TBC1D14, TBC1D15, TBC1D16, TBC1D19, TBC1D2, TBC1D23, TBC1D25, TBC1D31, TBC1D4, TBC1D5,
TBC1D9, TBC1D9B, TBCB, TBCCD1, TBL1X, TBL1XR1, TBL3, TBP, TBX1, TBX15, TBX2, TBX22, TBX3, TBX5, TBX6, TBXA2R, TBXAS1, TC2N, TCEA3, TCEAL9, TCERG1, TCF12, TCF25, TCF7, TCF7L1,
TCF7L2, TCFL5, TCIRG1, TCL1B, TCP11L2, TCTN1, TDG, TDO2, TDP2, TDRD5, TDRD7, TDRKH, TEAD1, TEAD2, TEC, TEDC1, TEDC2, TEK, TEKT1, TEKT2, TELO2, TENM1, TENM2, TENM3, TENM4,
TENT4A, TENT4B, TEP1, TESMIN, TEX14, TEX2, TEX261, TEX30, TEX9, TFAP2B, TFAP2C, TFAP2E, TFAP4, TFB1M, TFB2M, TFCP2L1, TFDP1, TFE3, TFF1, TFIP11, TFPT, TFR2, TG, TGFB1I1, TGFB2,
TGFBI, TGFBR3, TGFBR3L, TGFBRAP1, TGM2, TGM3, TGOLN2, TGS1, THADA, THAP3, THAP6, THAP9, THBS1, THBS4, THEM4, THNSL2, THOC2, THOC3, THOP1, THRA, THRAP3, THRB, THSD4, THSD7A, THUMPD3,
TIA1, TIAL1, TIAM1, TIAM2, TICRR, TIMCC, TIMD4, TIMM17A, TIMM23, TIMM44, TIMM50, TIMMDC1, TINF2, TIPIN, TIPRL, TJP1, TJP3, TK1, TKFC, TKT, TLCD1, TLCD2, TLCD3A, TLCD3B, TLDC2,
TLE1, TLE2, TLE3, TLE4, TLE5, TLE6, TLK1, TLK2, TLL2, TLN1, TLN2, TLR1, TLR10, TLR2, TLR4, TM2D1, TM2D2, TM4SF1, TM4SF20, TM6SF2, TM7SF2, TM7SF3, TM9SF2, TM9SF4, TMA16,
TMBIM4, TMBIM6, TMC2, TMC5, TMC6, TMC7, TMC8, TMCC1, TMCC3, TMCO1, TMCO4, TMCO6, TMED1, TMED10, TMED2, TMEM101, TMEM106B, TMEM106C, TMEM116, TMEM120A, TMEM120B, TMEM129, TMEM130, TMEM131, TMEM135,
TMEM141, TMEM144, TMEM147, TMEM14B, TMEM150A, TMEM154, TMEM161B, TMEM164, TMEM175, TMEM176A, TMEM176B, TMEM18, TMEM181, TMEM182, TMEM184B, TMEM186, TMEM187, TMEM190, TMEM201, TMEM208, TMEM214, TMEM218, TMEM219, TMEM221, TMEM232,
TMEM235, TMEM237, TMEM242, TMEM245, TMEM248, TMEM25, TMEM254, TMEM259, TMEM26, TMEM260, TMEM268, TMEM272, TMEM38A, TMEM39A, TMEM39B, TMEM40, TMEM41B, TMEM45B, TMEM50A, TMEM50B, TMEM51-AS1, TMEM52, TMEM59, TMEM61, TMEM63A,
TMEM63B, TMEM63C, TMEM65, TMEM72-AS1, TMEM79, TMEM80, TMEM86B, TMEM87A, TMEM8B, TMEM94, TMEM98, TMF1, TMLHE, TMOD3, TMOD4, TMPO, TMPRSS11A, TMPRSS11B, TMPRSS11D, TMPRSS11E, TMPRSS13, TMPRSS15, TMPRSS3, TMPRSS5, TMPRSS6,
TMPRSS7, TMTC2, TMTC4, TMUB2, TMX3, TNC, TNF, TNFAIP1, TNFRSF10A-DT, TNFRSF10B, TNFRSF10D, TNFRSF11B, TNFRSF18, TNFRSF19, TNFRSF25, TNFSF9, TNIK, TNIP3, TNK1, TNK2, TNKS, TNKS2, TNN, TNNI3, TNNT1,
TNNT2, TNPO1, TNPO2, TNR, TNRC18, TNRC6A, TNRC6B, TNRC6C, TNS3, TNS4, TOE1, TOGARAM1, TOGARAM2, TOMM70, TONSL, TOP1, TOP1MT, TOP2A, TOP3A, TOPBP1, TOPORS, TOR1AIP2, TOX3, TOX4, TP53BP1,
TP53BP2, TP53I11, TP53I13, TP53INP2, TP63, TP73, TPBG, TPCN2, TPD52L2, TPM1, TPP2, TPSAB1, TPSB2, TPSG1, TPST1, TPST2, TPT1-AS1, TPTE, TPTE2, TPX2, TRA2A, TRA2B, TRADD, TRAF1, TRAF2,
TRAF3, TRAF4, TRAF5, TRAF6, TRAF7, TRAFD1, TRAIP, TRAK1, TRAM1, TRANK1, TRAP1, TRAPPC10, TRAPPC13, TRAPPC14, TRAPPC4, TRAPPC6A, TRAPPC8, TRDMT1, TREML1, TRIB1, TRIM2, TRIM21, TRIM22, TRIM23, TRIM24,
TRIM25, TRIM26, TRIM27, TRIM35, TRIM38, TRIM45, TRIM46, TRIM48, TRIM5, TRIM65, TRIM66, TRIM69, TRIM7, TRIO, TRIP10, TRIP11, TRIP12, TRIP13, TRMO, TRMT1, TRMT10A, TRMT1L, TRMT44, TRMT6, TRMT9B,
TRMU, TRNAU1AP, TRNT1, TRO, TROAP, TRPC1, TRPC4AP, TRPM2, TRPM4, TRPM6, TRPM7, TRPV1, TRPV2, TSC22D2, TSEN15, TSEN2, TSFM, TSGA10, TSKS, TSLIG3C, TSNARE1, TSNAXIP1, TSPAN1, TSPAN14, TSPAN15,
TSPAN17, TSPAN18, TSPAN2, TSPAN5, TSPAN6, TSPAN8, TSPOAP1, TSPOAP1-AS1, TSPYL2, TSR1, TSSK3, TTBK2, TTC1, TTC12, TTC13, TTC14, TTC17, TTC21A, TTC21B, TTC23, TTC23L, TTC27, TTC3, TTC34, TTC38,
TTC39A, TTC5, TTC9C, TTF1, TTF2, TTI1, TTI2, TTLL1, TTLL12, TTLL4, TTLL5, TTLL7, TTN, TTYH1, TTYH2, TTYH3, TUBA1C, TUBB1, TUBB2A, TUBB3, TUBB4A, TUBE1, TUBG2, TUBGCP2, TUBGCP3,
TUBGCP5, TUFT1, TULP3, TULP4, TUNAR, TUSC2, TUSC3, TUT4, TUT7, TXK, TXNDC11, TXNDC16, TXNDC2, TXNRD1, TXNRD2, TYW1, TYW1B, TYW5, U2AF1, U2SURP, UACA, UAP1L1, UBA1, UBA2, UBA52,
UBA6, UBA7, UBAC1, UBAP1, UBAP2, UBAP2L, UBB, UBE2C, UBE2D2, UBE2D3, UBE2D4, UBE2E1, UBE2E3, UBE2G2, UBE2I, UBE2J1, UBE2K, UBE2L6, UBE2M, UBE2N, UBE2O, UBE2Q2, UBE2QL1, UBE2V2, UBE2W,
UBE3B, UBE3C, UBE4A, UBFD1, UBL5, UBN1, UBQLN4, UBR1, UBR2, UBR3, UBR4, UBR5, UBR7, UBTD1, UBXN11, UBXN2A, UBXN2B, UCHL5, UCP2, UCP3, UEVLD, UFC1, UFD1, UFSP2, UGDH,
UGGT1, UGGT2, UGP2, UGT2B7, UGT3A2, UGT8, UHRF1, UHRF2, ULK1, ULK2, ULK3, ULK4, UMOD, UMODL1, UNC119B, UNC13B, UNC13C, UNC45A, UNC50, UNC5B, UNC5D, UNC80, UNC93A, UNK, UNKL,
UPB1, UPF2, UPF3A, UPF3B, UPK1A, UPK2, UPK3A, UPP1, UPRT, UQCC1, UQCR10, UQCR11, UQCRC1, UQCRH, URB1, URM1, UROC1, USF1, USF3, USP10, USP11, USP12, USP13, USP14, USP15,
USP20, USP21, USP22, USP24, USP28, USP3, USP32, USP33, USP34, USP36, USP37, USP38, USP39, USP4, USP40, USP42, USP43, USP45, USP47, USP48, USP49, USP50, USP54, USP6, USP6NL,
USP7, USP8, USP9X, USPL1, UTP11, UTP15, UTP18, UTP20, UTP25, UTP6, UTRN, UTS2, UVRAG, UXS1, UXT, VAC14, VAMP5, VAMP7, VANGL1, VANGL2, VARS2, VASH1, VASH2, VASP, VAV1,
VAV2, VAV3, VCAN, VCL, VCPIP1, VDAC1, VDAC3, VEGFB, VEGFC, VEPH1, VGLL1, VGLL4, VHL, VILL, VIM, VIPAS39, VIRMA, VIT, VKORC1, VMA21, VMP1, VNN1, VNN2, VOPP1, VPREB3,
VPS13C, VPS13D, VPS16, VPS25, VPS26A, VPS26B, VPS26C, VPS29, VPS33A, VPS35L, VPS37C, VPS39, VPS41, VPS45, VPS52, VPS53, VPS54, VPS72, VPS8, VPS9D1, VRK1, VRK2, VRK3, VSIG10L, VTN,
VWA3A, VWA5A, VWA5B2, VWA8, VWDE, VWF, VXN, WAC, WAC-AS1, WAPL, WASF2, WASF3, WASHC1, WASHC2A, WASHC2C, WASHC4, WASHC5, WASL, WBP11, WBP2, WBP4, WDFY1, WDFY2, WDFY3, WDFY4,
WDHD1, WDPCP, WDR12, WDR17, WDR18, WDR19, WDR25, WDR27, WDR3, WDR31, WDR37, WDR4, WDR43, WDR44, WDR46, WDR47, WDR48, WDR5, WDR54, WDR59, WDR64, WDR7, WDR70, WDR72, WDR74,
WDR75, WDR76, WDR88, WDR91, WDR93, WDR97, WDSUB1, WEE2-AS1, WFDC3, WHRN, WIPI2, WIZ, WNK1, WNK2, WNT4, WNT5A, WRAP73, WSB1, WT1-AS, WTIP, WWC1, WWC2, WWP1, WWTR1, XAB2,
XAF1, XBP1, XG, XPA, XPC, XPNPEP1, XPNPEP2, XPNPEP3, XPO1, XPO4, XPO6, XPO7, XPOT, XPR1, XRCC5, XRCC6, XRN1, XRN2, XXYLT1, XYLB, XYLT1, YAE1, YAF2, YAP1, YARS1,
YBEY, YBX1, YBX3, YES1, YIF1B, YIPF1, YIPF2, YIPF3, YIPF6, YJU2B, YKT6, YME1L1, YPEL5, YTHDC1, YTHDC2, YTHDF1, YTHDF2, YWHAE, YWHAH, YY1, YY1AP1, ZACN, ZAN, ZBP1, ZBTB10,
ZBTB11, ZBTB14, ZBTB17, ZBTB25, ZBTB3, ZBTB40, ZBTB41, ZBTB43, ZBTB44, ZBTB45, ZBTB47, ZBTB7B, ZC3H11D, ZC3H12C, ZC3H13, ZC3H14, ZC3H18, ZC3H3, ZC3H4, ZC3H7A, ZC3HAV1, ZC4H2, ZCCHC10, ZCCHC24, ZCCHC4,
ZCCHC7, ZCRB1, ZDHHC1, ZDHHC11, ZDHHC12, ZDHHC13, ZDHHC14, ZDHHC18, ZDHHC19, ZDHHC2, ZDHHC21, ZDHHC23, ZDHHC24, ZDHHC4, ZDHHC5, ZDHHC8, ZDHHC9, ZEB1, ZER1, ZFAND2B, ZFAND3, ZFAND6, ZFAS1, ZFC3H1, ZFHX3,
ZFHX4, ZFP36L1, ZFP37, ZFP69, ZFP82, ZFPL1, ZFPM2, ZFR2, ZFYVE16, ZFYVE19, ZFYVE27, ZFYVE28, ZFYVE9, ZG16B, ZGRF1, ZIC2, ZKSCAN5, ZMAT2, ZMAT5, ZMIZ1, ZMIZ2, ZMYM2, ZMYM4, ZMYND10, ZMYND11,
ZMYND15, ZNF100, ZNF106, ZNF133, ZNF135, ZNF138, ZNF143, ZNF148, ZNF155, ZNF16, ZNF17, ZNF18, ZNF185, ZNF189, ZNF200, ZNF207, ZNF208, ZNF211, ZNF212, ZNF217, ZNF219, ZNF22, ZNF222, ZNF225, ZNF226,
ZNF229, ZNF230, ZNF234, ZNF236, ZNF25, ZNF250, ZNF254, ZNF263, ZNF264, ZNF266, ZNF274, ZNF276, ZNF280C, ZNF280D, ZNF281, ZNF282, ZNF30, ZNF304, ZNF320, ZNF324, ZNF326, ZNF329, ZNF333, ZNF337, ZNF343,
ZNF354A, ZNF365, ZNF385B, ZNF385C, ZNF395, ZNF410, ZNF414, ZNF419, ZNF43, ZNF438, ZNF44, ZNF440, ZNF443, ZNF444, ZNF445, ZNF446, ZNF451, ZNF460, ZNF468, ZNF471, ZNF483, ZNF485, ZNF486, ZNF492, ZNF500,
ZNF501, ZNF507, ZNF512, ZNF512B, ZNF516, ZNF519, ZNF525, ZNF527, ZNF528, ZNF530, ZNF548, ZNF557, ZNF558, ZNF560, ZNF57, ZNF577, ZNF581, ZNF582, ZNF585B, ZNF592, ZNF598, ZNF606, ZNF608, ZNF615, ZNF618,
ZNF619, ZNF622, ZNF626, ZNF638, ZNF644, ZNF662, ZNF665, ZNF669, ZNF678, ZNF681, ZNF683, ZNF689, ZNF699, ZNF706, ZNF711, ZNF714, ZNF717, ZNF729, ZNF735, ZNF738, ZNF740, ZNF75D, ZNF76, ZNF764, ZNF775,
ZNF79, ZNF800, ZNF805, ZNF813, ZNF829, ZNF85, ZNF853, ZNF875, ZNF879, ZNF90, ZNF98, ZNG1A, ZNG1C, ZNG1F, ZNHIT6, ZNRF3, ZP3, ZPBP2, ZPR1, ZRANB2, ZRANB3, ZRSR2, ZSCAN2, ZSCAN20, ZSCAN21,
ZSCAN23, ZSCAN26, ZSCAN29, ZSCAN32, ZSWIM4, ZSWIM6, ZSWIM7, ZSWIM8, ZUP1, ZW10, ZWILCH, ZYG11A, ZYG11B, ZZEF1, ZZZ3

Disease: Breast Cancer, Familial
Identifier: DOID:9008952
Synonyms: familial cancer of breast
Parent terms: is a breast cancer
Child terms with annotated genes: Breast Cancer, Familial Male (1)
